colonic mucosa
Homo sapiens, TISSUES (Jensen lab), knowledge channel; confidence from 1 to 5

Identifier: BTO:0000271
Parent terms: is a intestinal mucosa; part of colon
Aspect: BrendaTissueOBO

Genes annotated directly: confidence 4, UniProtKB-RC (50):
AHCYL2, ANKRD49, ARHGEF38, ASAP3, BTNL3, CCHCR1, CEACAM7, CERS6, CES3, DOCK10, ELP6, FBXL12, GDPD2, GPATCH4, HDAC11, IL17RE, KRT24, LRRFIP2, MEPCE, MFSD11, MICAL1, MS4A12, MUC12, MUC3A, MUC4,
ODAPH, P4HTM, PAQR5, PGPEP1, PIGG, PPP1R14D, PRDM10, PRR5, PRRC2C, PYCARD, PYY, RHOF, RNF186, SLC38A12, ST13, STAP2, TADA3, TASP1, TMEM134, TMEM214, TOR4A, TRMO, TRMT1, WDR55, ZNF3
